Organism: Homo sapiens
Source: Harmonizome dataset HMDB Metabolites of Enzymes
Set type: metabolite
Association: protein-metabolite associations by manual literature curation
Measurement: association by literature curation

Genes (19):
GUSB, UGT1A1, UGT1A10, UGT1A3, UGT1A4, UGT1A5, UGT1A6, UGT1A7, UGT1A8, UGT1A9, UGT2A1, UGT2A3, UGT2B10, UGT2B11, UGT2B15, UGT2B17, UGT2B28, UGT2B4, UGT2B7

Set: SN38 glucuronide
A pyranoindolizinoquinoline that has formula C28H28N2O11. (Chemical Entities of Biological Interest Ontology, CHEBI_8990)
Link: http://www.hmdb.ca/metabolites/HMDB60511
